Set: Thymidine 5'-triphosphate
Species: Homo sapiens
Database: Harmonizome dataset HMDB Metabolites of Enzymes
Link: http://www.hmdb.ca/metabolites/HMDB01342
Set type: metabolite
Association: protein-metabolite associations by manual literature curation
Measurement: association by literature curation

Genes (43):
- POLH (DNA polymerase eta)
- POLG (DNA polymerase gamma, catalytic subunit)
- NME3 (NME/NM23 nucleoside diphosphate kinase 3)
- POLQ (DNA polymerase theta)
- POLD2 (DNA polymerase delta 2, accessory subunit)
- UCK1 (uridine-cytidine kinase 1)
- POLE (DNA polymerase epsilon, catalytic subunit)
- POLR3A (RNA polymerase III subunit A)
- POLD1 (DNA polymerase delta 1, catalytic subunit)
- REV3L (REV3 like, DNA directed polymerase zeta catalytic subunit)
- PRIM1 (DNA primase subunit 1)
- NME7 (NME/NM23 family member 7)
- POLD3 (DNA polymerase delta 3, accessory subunit)
- POLRMT (RNA polymerase mitochondrial)
- POLE3 (DNA polymerase epsilon 3, accessory subunit)
- POLE2 (DNA polymerase epsilon 2, accessory subunit)
- POLE4 (DNA polymerase epsilon 4, accessory subunit)
- POLA1 (DNA polymerase alpha 1, catalytic subunit)
- POLB (DNA polymerase beta)
- CANT1 (calcium activated nucleotidase 1)
- PRIM2 (DNA primase subunit 2)
- POLM (DNA polymerase mu)
- POLK (DNA polymerase kappa)
- NME1 (NME/NM23 nucleoside diphosphate kinase 1)
- ENTPD3 (ectonucleoside triphosphate diphosphohydrolase 3)
- POLR1B (RNA polymerase I subunit B)
- UCK2 (uridine-cytidine kinase 2)
- POLL (DNA polymerase lambda)
- POLR2A (RNA polymerase II subunit A)
- NME6 (NME/NM23 nucleoside diphosphate kinase 6)
- POLR1A (RNA polymerase I subunit A)
- NME2 (NME/NM23 nucleoside diphosphate kinase 2)
- ENTPD1 (ectonucleoside triphosphate diphosphohydrolase 1)
- ENTPD8 (ectonucleoside triphosphate diphosphohydrolase 8)
- MYBBP1A (MYB binding protein 1a)
- POLI (DNA polymerase iota)
- NME4 (NME/NM23 nucleoside diphosphate kinase 4)
- ITPA (inosine triphosphatase)
- POLR3B (RNA polymerase III subunit B)
- NME2P1 (NME2 pseudogene 1)
- NME5 (NME/NM23 family member 5)
- POLR2B (RNA polymerase II subunit B)
- UCKL1 (uridine-cytidine kinase 1 like 1)
